Organism: Rattus norvegicus
Source: Alliance of Genome Resources disease annotations
Evidence codes: IEA electronic annotation

Associated genes (1):
- Lpar6 (lysophosphatidic acid receptor 6): implicated via orthology, IEA based on LPAR6 (Hsa)

Disease: hypotrichosis 8
A hypotrichosis has material basis in a autosomal recessive mutation of the LPAR6 gene on chromosome 13q14.2.
Identifier: DOID:0110705
Synonyms: HYPT8; LAH3; localized hypotrichosis, autosomal recessive 3; LPAR6-RELATED DISORDER
Parent terms: is a autosomal recessive disease; is a hypotrichosis
